Set: POU2F1
Organism: Homo sapiens
Source: Harmonizome dataset JASPAR Predicted Human Transcription Factor Targets 2025
Set type: transcription factor
Association: target gene-transcription factor associations predicted using known transcription factor binding site motifs
Measurement: association by computational motif search
POU class 2 homeobox 1. The OCT1 transcription factor was among the first identified members of the POU transcription factor family (summarized by Sturm et al., 1993 [PubMed 8314572]). Members of this family contain the POU domain, a 160-amino acid region necessary for DNA binding to the octameric sequence ATGCAAAT.[supplied by OMIM, Jul 2010] (NCBI Entrez Gene Database, 5451)
Link: https://ncbi.nlm.nih.gov/gene/5451

Genes (2460):
ZNF430, H4C15, CST8, CTSC, H3C7, OR4F17, CNKSR2, AKR1C1, PPP4R4, PRR20E, MYRFL, H2BC4, OR4C6, OTOL1, GYPE, API5, COPS2, MAGEA8, CDC16, LINC02762, SUCNR1, RGS1, ZNF532, MACIR, OR11H4,
FTO, IBSP, EVI5, KRTAP20-2, BTN3A3, OR8G1, FMO4, DEFB107B, OR2AK2, BMP2, CDH19, ZNG1E, KRT222, ASB4, DNTT, EHF, IL15, EYS, ITGA10, OR4M2B, NT5C1B-RDH14, OR10G8, FAM110B, USP14, OR8H3,
OR5M11, MROH9, SLC38A1, NCAM1, ARID1B, CD163L1, MPZ, LIPH, OR2L2, DLC1, OR8U1, GOLGA1, SPECC1L, KERA, GJA9, DUT, OR51F2, OR5T2, DTNA, DYNLT5, CCDC54, CHGA, OLR1, OR5H1, TRIM49,
FAM47B, ADGRL4, PLPPR2, UBAP1L, FOXR1, OR5D13, OR52B4, KRT26, ZRANB1, WASH8P, CP, ADGRL2, ADAM20, HSF2, SLC15A5, ADAMDEC1, TFEC, OR5AC2, CDC73, OR5B12, OR4Q3, DPF2, POM121L12, NSRP1, PRPSAP2,
TAAR1, INSL4, OR6C75, DPPA3, IDS, FSTL5, OR10J1, ZBBX, IGSF6, EIF2S3B, CSTA, P2RY10, OR2L3, HEPACAM2, OR5D14, SLC4A4, VNN2, IRF2-DT, ICOS, KCNK2, OR13A1, CMKLR1, MAP2K5-DT, RHAG, SMC4,
HTATIP2, SCAF1, H2AC11, AICDA, PRDX5, RGS21, FBN2, KRTAP13-4, PREX2, HTN1, RBM44, OSTN, OR4C3, SPACA3, XIRP2, OR14A16, AGR2, TAS2R30, PRR23D2, P2RY14, LYRM7, COBLL1, SPINT4, ABCA9, POLR1B,
CYP7A1, DEFB112, TRMT9B, CLRN3, KRTAP22-2, YY2, OR5H15, POU1F1, AREG, SERPINI2, XKR3, PRL, OR4P4, CSF2RA, DGKB, MRNIP, SLC39A8, EPYC, OR4C11, FAM47C, KCNE2, AFF1, CREB5, UGT2A2, MSR1,
ERBIN, UBQLNL, CSRNP3, HIVEP2, OR12D2, SRFBP1, SFRP4, PTRH2, PCDHA2, SERPINE3, SLAMF7, TCEAL6, WFDC8, COLEC10, FOXR2, MAT2B, IMPG2, PPM1D, CHRNA9, COPS5, CDH18, CEP97, SPMIP11, RRH, OR5H6,
OR2M3, CHD3, SPOCK1, UGT3A1, PCDHA11, HECTD2, KCNMB3, CMKLR2, CRISP1, CALHM5, FAM13B, SERTM2, OR2L8, FXR1, SERPINB13, B3GNT6, OR8H1, FASLG, CFH, LRIT3, MAGED2, H2AC4, OR1J4, OR6C2, CD200R1,
OR1Q1, FCRLB, KLRF2, DDX3Y, CFHR3, IFNW1, DMTF1, SLITRK6, EFCAB13, OR6C74, OR5K4, PCDHA6, STAT1, P2RY13, RNLS, CRISP3, ZNF391, HLA-DPA1, SPDYA, TTC5, PSEN2, ZNF608, HNRNPA1L3, KCNJ13, PDHX,
OR5P3, SPDL1, COL19A1, KIAA0408, KCNRG, RTN4IP1, NTMT2, GPR22, ZYG11A, OR4K14, OR10A7, ANKUB1, RBM33-DT, LGSN, TNFSF13B, TMLHE, DYNAP, UBE2E3, MYOT, DCAF8L2, TLR2, PCDHA5, OR5L1, SOCS4, PHC1,
DDX18, FAM25G, TNIP3, PRRC2A, PROX2, CACFD1, ADNP2, EGLN2, TRMT112, TMEM52B, PMS2, SMIM19, SPMIP8, AZGP1, CDK16, HTN3, PRR32, TRHDE, AMY2B, HIPK1, CROCC, MEP1A, PHF11, FLYWCH1, WDPCP,
IL33, EVI2B, CCR2, SLCO1B3-SLCO1B7, RANBP3L, OR52J3, PPP1R9A, PPT1, MPZL3, PCDHGB6, HJV, OR2T5, ACSM3, GLIS3, POLR3G, OR5AL1, CRYM, FBXL5, ZBED11, DMD, PSMA7, LRRD1, H2AL3, PALD1, BEST3,
C8A, ARHGAP11A-SCG5, PCDHGA6, TRPC6, HAPLN1, PCDHB5, CASP5, ANK2, FOXN2, TAAR8, BPI, TRPA1, SLC39A10, MICAL1, GPR15, NME9, CLEC4G, OR11H12, GNAI3, SUMF2, SPDYE5, SPDYE21, PCDHB12, AADAC, EPCIP,
KRTAP6-2, NLGN4Y, NUP133, GEN1, OR5D18, OR14K1, TRIM26, OR2G6, OR4M1, SERPINB4, PCDHGA11, COMMD10, SPRR2B, TFAP2D, SOSTDC1, SMARCA5, VWA2, EYA1, TAS2R5, OR8S1, OR14J1, ATP5PO, STX19, WDR36, COL3A1,
DGUOK, KRTAP19-3, SMIM23, NUDT15, DDI2, SGCG, FAAH2, LMO3, IL36RN, GRAMD2B, STK35, VCF2, LRRC3, CDH13, POF1B, OR4K17, MANEA, ZNF445, RAB33B, CFAP74, EPS8, NSF, STS, IGFN1, GTF2H2C,
CELA1, MYL1, EPG5, MRLN, PRRG4, CAMK2B, PCDHA3, RPL23, LRRN3, PRCP, OLIG1, BABAM2, OR4A5, SCN8A, SAP30, SSR3, DNM3, OR13C8, ZSCAN23, TLR4, AGAP4, CLCN3, FAM184A, MUC15, FERRY3,
CATSPERB, OR4C15, HSFY2, OLAH, GSTO1, VPS41, CD163, COA6, CUZD1, OTX2, GPD1L, PPDPFL, CFHR4, LYPLAL1, PRH2, MRGPRX4, NMUR2, ZFP1, GPM6A, DRC8, SPATA45, PLEKHG1, OMD, ARMCX5-GPRASP2, TSPAN19,
LRRIQ1, TCTN2, ERICH2, LILRB1, OR6C70, DNAAF4, CDC14A, SYTL5, ABCA10, HBB, MAGED1, CARD6, IL2RA, ABCA6, CCL8, TIMD4, CRIPT, RBMS3, SPEF1, SLC22A9, DEFB114, OR10H3, PWWP3B, OR10A6, BUB1B-PAK6,
ABI3BP, TAAR9, TSHB, LRRC66, TCEAL2, WTAP, MRPL33, PRDM9, TAF13, ASAH2, LYZL1, DSG4, ZNF268, CCDC91, OR5D3, QRSL1, EQTN, KPNA2, EXOC1, OR2A14, ANTXR2, MMP8, BPY2C, OR2C3, KRTAP4-9,
TSR2, PPP1R2B, OR1L6, ANXA10, SLCO1B1, SMARCA2, TBCEL, LINC02854, STK31, OVCH2, OR6C3, TRAT1, TRPS1, SRI, ALDH8A1, TLR7, INPP4A, STK17A, AGPS, NFE2L2, CPE, DOC2A, MAPK4, KCTD3, CYP4Z1,
PECR, PCNX4, PTPRF, C1QTNF7, CARD18, FUT9, GYPB, ARHGEF2, NXPE2, RTL3, KRTAP19-7, OR10G4, RNF7, AP4S1, PLN, ZSCAN16, FMC1-LUC7L2, TUSC3, TANK, KCNU1, PPP1R42, ZNF543, SMCO1, OR5AK2, SPTA1,
OR4K5, PDE8B, NFATC4, ANKRD30B, SLC18A1, SLC39A13-AS1, H2AC6, LEPROT, AIMP2, GPRC5D, JAM3, LARP4, DLX1, CADM1, ZNF225, MRPS35, KCNJ6, TRPC1, DAB2, BPIFB4, ARHGEF33, ANGPTL7, DIRAS3, TRIM42, VTA1,
LDB2, SPRR2D, KIF20B, TAS2R10, PCDHGA5, NIFK, APELA, TESPA1, FRMPD4, FYRD1, KRT20, BMX, CEP41, MORC1, ZMPSTE24, RXRG, GLYATL1B, RERGL, OR51V1, ABCG1, ZEB2, POSTN, CPA5, DYTN, KNL1,
ANKS4B, CSNK2A2IP, NEUROD6, H2BC21, H2AC20, PIN4, TMC3, VRK2, UBQLN2, IL1B, LAMP5, DDR1, EFR3A, SMAD1, KCNJ1, ATP6V1G3, OR11H1, AFTPH, SLFN12, WASHC4, ZBED8, PRODH, SERINC2, SYMPK, SPRR2A,
SLITRK3, TDP1, CFAP299, PCDHB1, ESR2, APOBEC1, GCM1, WWC2, CR1, METTL9, KCTD4, TRIM64B, GNPDA2, LGALS9C, ITGA6, VN1R2, WNT16, TRIQK, PI4KB, ARMCX5, C1D, MAGEA9, MS4A4E, ATF6, ATAD5,
FSBP, KCNF1, CYP3A5, CASP1, CPSF6, NOAZFP, WFDC9, MYH8, CSRP1, HBS1L, VN1R4, CNTNAP2, FGF16, FCRL3, SCYGR6, ANKRD37, KRT28, LRRC17, FBXO28, ZNF614, OR8G3, NPIPB12, DCN, IL21, EHD3,
CAPN14, PCDHGA10, MCF2, CCL15, RGS20, IARS1, RAB3C, ARSH, OR4C45, PTN, ATF7IP, PTPRB, CD1E, SLC10A5, PTTG2, ZIM3, RNF146, ZBTB1, TRO, ZNF317, COX7B, PCDHGA1, TCEAL1, GLYAT, KRT12,
DNASE1L3, NEO1, FAM209A, CFAP126, NSMCE2, IFNA8, PRR27, ZNF549, TSPO2, CPAMD8, MXD1, GLRB, MED7, EIF2S3, OR1J1, CLDN12, LDHB, BCO2, TLCD4, RGS9BP, GPR141, PPP2R2B, ADA2, KRT7, TMPRSS11D,
CMTM8, GMNC, ARHGEF26, OR6P1, MT1F, GUCY2D, TMCC2, OR13F1, PSMC2, SMG8, SMIM18, SPINK13, FGL1, KRTAP20-1, VAPB, BASP1, SGCB, TAS2R8, OR2A42, PCDHGC3, LRRC69, OR4C16, XCL1, ZNF844, THEMIS,
SPMIP7, RBM7, PCTP, PATE2, LRRC4C, KRTAP21-2, OR56B2, FAM135A, GDF10, IFNA1, TGFBR2, DYNLT3, NEDD4L, ADH7, RGS18, PCDHA13, OR14L1, OTUD6A, H2BC9, ARHGAP42, CRISP2, NPY4R2, UBE3C, NUP35, TRNAU1AP,
RSL24D1, HLA-B, C1QTNF9, OR2A5, MTX2, DAOA, TXK, ZFP42, CYP4A22, DEFB127, AMY2A, BTN1A1, COL28A1, OR8I2, OR51B2, SECISBP2, APLP2, PFKFB2, SLC9B2, OR2B6, KIFAP3, BCL11B, SNRK, SDCBP, ABCA8,
ANKRD6, TBC1D22A, PCDHA8, OR7A17, ZCRB1, CAVIN4, PLEKHM2, OR5AR1, ABCE1, ARHGAP11B, MNAT1, PRKAB1, IQCJ, VSIG1, CD1C, TMED10, BCKDHB, XNDC1N, TMT1A, SEMA3A, ZKSCAN2, MGAT5, TBC1D8B, UQCRC2, ZNF691,
FCAR, MAT1A, SOD3, OR5M1, SGCZ, FAABTP, FETUB, PXK, DCAF11, MAP9, FSIP1, OR52E8, ADGRL3, ITPRID1, OBI1, SLCO2B1, PLPPR3, STXBP3, ALG13, F9, OR5L2, MPEG1, PIK3CG, TFAP2B, CNGB3,
ASIC5, DDI1, OR14C36, GCG, UBN1, FAM216B, KIF5A, LGALS3, MITF, ATP13A3, OR6C76, LIPI, FAM153A, SLC7A13, ZNF85, ANKRD20A1, SERPINF1, OR4B1, SMARCAD1, C4BPA, REP15, OR8B3, GPRC6A, NSG1, TP63,
SLC38A3, KRTAP19-1, CCL27, HPGDS, MKRN2OS, NVL, OR13G1, CBLN2, OR2T35, IHO1, ZNF678, CD200R1L, ENAM, ZC3H12D, CUBN, SMIM10, SPAG1, CD226, OR5B17, PCDHB8, NCAPG, PBLD, ZXDB, ACSM6, UGT2B15,
LPAR4, DMAP1, GPR87, CLEC12A, OR4K13, LIN7B, COX7B2, SNTN, SDR42E2, OR9Q2, SPZ1, ODF4, GBP2, SERPINB8, CEACAM18, LAMB4, NPIPA5, SLC38A6, TRMT5, FAM234B, DNASE2B, MOBP, PLAC1, AGO3, JCHAIN,
FNDC7, NUP205, SMARCAL1, SUCLA2, PAPOLA, DNAH5, UNC93B1, CCNI2, IL2, TSLP, LDHD, TAF11L11, ERCC6, UBE2NL, GJB5, RPA3, GRHL2, SHOC2, KLRC2, ST7L, TEX101, PCDHB16, CCDC172, KIF3B, OR10C1,
VCPKMT, BTLA, OR10Z1, IFNE, TRIM49B, TRIM49C, PIF1, ASB17, H3C13, DTHD1, CHST7, ERCC6L2, NKTR, GNAO1, NPPC, ATG13, IFI16, ZNF221, MRPL10, LRRC46, SH3RF2, REXO2, IL23R, SLC25A46, SLC5A7,
HEPN1, HMGCR, ZNF486, PLEKHS1, GUCA1C, OR5K3, ADAM7, NYAP2, ABCB1, FIGNL1, RFPL4AL1, ZNF484, STAMBPL1, DBF4B, TCP11X1, TTR, HNF1A, ACTR2, RPS27A, SEH1L, VWA3B, OR6C68, ZNF275, OR2T33, OR13C9,
HTR3B, CRYGS, DSCAM, TMEM212, EIF1, CCAR1, CENPVL1, GNG2, MACC1, GPHN, CPA2, ZNF212, FOXB1, PDE6H, DPH2, CYGB, AWAT1, SULF1, ETDC, SIL1, PRPF38A, SLC47A1, CATSPERT, NAA35, TEK,
MTERF1, AGPAT4, FABP9, SOX4, RAD50, ARL13A, TRAPPC3L, EIF3F, NREP, CENPW, DTX4, SUZ12, SERF1A, SERF1B, AOC3, PNLIP, SLC25A38, RETREG2, CD83, OR52E5, STATH, PCDHA1, GRXCR2, PDPK1, COPS3,
TSGA13, LOC100996750, NHLH2, ZNF664, OR1L8, FSD2, SP2, GOSR2, RFPL4A, VWDE, TAX1BP1, IL13RA2, BTN3A2, MMP12, SSTR1, OR51A4, HECA, PKD2L2, MCU, PCDHGB2, GPR171, TRIM49D2, H1-4, IL12RB2, TXNDC9,
NXPE4, SLC35A1, KLRC4-KLRK1, CCNA1, KRTDAP, CALCRL, ARMCX3, LPA, CAPN12, CYP3A7-CYP3A51P, TCEAL7, MYPN, EXOSC10, OR51M1, OR11H7, OR1S1, LRIF1, IPO5, TMIGD3, UFL1, CHMP4B, INSC, PAFAH1B1, NME4, SCN2A,
PM20D1, HIGD2B, ARGFX, LDLR, EEF1A1, NRXN1, PCNP, PMP2, ANGPTL5, LIN28B, LRRC9, CRTAM, TSSK2, SMCO3, LRRFIP2, BDKRB2, TLR3, GPC6, ATG12, PMEL, SEPTIN2, USP26, MSH4, TOPBP1, MEF2C,
SPATA19, ZFP14, SLC40A1, IYD, INSYN2B, MAGEB18, UTP23, TMPRSS11F, MORF4L2, ANKEF1, CCDC81, DEFB108B, TUBB8, PCDHGA9, MRPS30, BPNT1, AQP4, GNE, FBXO9, CLVS2, NOX4, CDH12, LCOR, TUBB8B, PCDHGC4,
DEFB131B, INSL5, ZNF143, SOAT1, DHX38, FYCO1, CYSLTR1, SREK1IP1, STC1, LRCH4, POLM, C5AR1, H2BC18, IGSF5, USP45, DENND4C, PURA, REL, SERPINB6, RRAS, POU6F1, MED12, DNAJB6, LNX1, OR4K15,
NOTO, ARHGEF38, PPP1R10, TMEM101, RNF43, DNAJC15, SPIN2A, MOB4, UBR3, TMPRSS11E, FAM229B, JADE2, PAQR4, RADX, HDGF, TNPO1, CTNNB1, FKBP1C, LGR4, S100G, DCSTAMP, SPRR2F, ZKSCAN3, HADH, TMEM39A,
POGLUT1, LPL, SCNN1D, NMBR, EID1, KLHL10, A2ML1, IL19, UTP15, ANKRA2, HELT, MLF1, ANXA13, H2BC11, PIGT, MS4A2, PLEKHG2, PTH2R, CHMP7, ATP12A, H2BC3, GTF3C4, OR51B6, ADAT2, ZFAND6,
CALHM4, SMIM20, TGM5, RNF40, RARS1, ASIC2, KAT14, MYH14, TRPM3, SPARCL1, STX7, RBMX2, IFIT1B, OR4D6, S100PBP, PRSS37, RBPJL, OR2A2, ADAMTS19, MAPT, SPACA1, SSU72L3, SSU72L5, LRRC72, GRM3,
ZNF22, GUCY1A1, MYADML2, POU6F2, OR6A2, SLC4A1, SEMA3F, EXD2, FBXO25, LGALS9, ZNF536, CDX4, SCYGR3, TAS2R19, ASXL1, TMSB4X, TASOR2, CTSV, RBL1, ZNF613, HFE, GFI1B, LRRCC1, SKAP2, LYG1,
ATAT1, H2BC12, H2AC12, PDE11A, GABRR3, GARIN4, ZNF354C, TRIM77, TARS1, ZBTB42, AKT1, IL31, SAMSN1, ODAPH, METTL5, OR51L1, COPS8, PPP3R2, NRP2, FUT8, NUBP2, NECAP1, ZNF621, CCDC70, NPVF,
CFC1, UMPS, OPN5, CYP1A2, FAM86B2, ZNF175, CBR1, CABLES1, JCAD, NPIPB11, DAZL, PEX39, PRKCB, OR4D2, PCDHA12, WFDC10A, MAGEA12, CSAG1, AGXT2, RGPD4, OR5T1, ERBB2, LRGUK, NBPF6, ZNF66,
MON1B, CELF2, OR6Y1, PCDHGB7, CUL4B, ARPP21, LCE7A, PSMC1, NUDT4B, GABRR2, MPP2, TMEM126B, SPINK5, PSORS1C1, RGMB, THAP9, SULT1E1, ABHD12B, ODAM, OR3A3, KIF2B, CSTL1, SRPRB, UBN2, PCYT1B,
SLC37A3, KRTAP3-2, TMEM236, TMEM178A, NUBPL, BMP5, MYO1B, DUS4L, SFI1, BEND3, RUBCN, WASHC5, VIPR1, TAAR6, AKR1C2, MGAT4C, NBDY, OR6C6, AASDHPPT, HIF1A, CPB1, NECTIN3, OAS1, NDE1, MARF1,
DOP1A, PRAMEF13, KRTAP20-3, PCDHGB3, AGPAT5, SPRY1, MRPL47, NDUFB5, CNTN5, SCCPDH, SLC10A4, PRKG1, MTERF3, GLMN, CAPNS1, GOPC, RNF144A, KLHL38, ZNF483, FRK, TINAG, FAM110A, RNF212B, MYRIP, TRMO,
DOK4, ZDHHC22, CD84, PHOX2B, CCP110, CMC4, ANKRD40, ALPK2, TRIM22, ZFHX3, ZNF729, NUDT12, NUDT6, OCM2, NDUFC2-KCTD14, TUBG2, FBXL7, PLAT, RRM2, GLT6D1, HSFX3, MMP26, SRSF8, GDAP1, TMOD1,
ETAA1, STRIP1, NR5A2, MGST3, OR6N1, ARSG, BMPER, HMGB3, MT1X, LANCL2, TPH2, PPM1E, OR5D16, REG3G, PNKD, OR2I1, UGT1A10, IFIT3, BORCS7, FGF12, GABPA, SLC34A2, OR1F1, EME1, MRPL41,
SLC7A2, TMOD4, WWTR1, VSTM2A, CCM2, POU2AF2, TTPAL, LMO7, CAPN8, SNX4, SGK3, FZD6, MTMR2, IFNA7, NDUFS4, SMAD5, ASCL3, PEX14, ZNF211, DAPK2, NOBOX, UBASH3A, CDC42SE2, SATL1, ZNF711,
KRTAP22-1, GNAT3, DCC, NOX3, OR1C1, TSNAX-DT, RNF19A, EFCAB11, TAS2R13, ITM2B, TXNIP, IL36G, CCDC18, SECISBP2L, STARD3NL, RD3L, CCDC125, SPSB4, GABRA6, SPRR2E, CDH10, ZNF138, COMMD5, SIN3B, MSANTD3,
MITD1, MRPL30, OR4Q2, ZNF771, LNC-LBCS, COL5A2, MAP4K4, PLEKHO1, SAYSD1, ADGRF4, COX7A2L, KCNS3, THSD1, NLRP6, GPR34, TRIM59, DEFB105A, TMEM170A, PCDHGA7, SLC22A10, ZNF155, RAD51AP1, PMCH, REELD1, RPS6KA6,
RXFP2, LIX1L, SERPINA9, CCDC177, CCDC59, METTL25, ACKR4, PI3, ABCA4, MYBPC1, SRPX2, PDXDC1, ST8SIA3, CARD16, ADD3, DTWD1, FAM227B, PRELID3A, ZNF681, OMG, DDC, CXCL3, CAPNS2, TMPRSS2, ABCG2,
NAALADL2, OR4D11, NT5C3B, OR1D5, ARID2, ITGA9, FAM156B, PRNP, PDZD9, DEK, NEK1, PSMG4, SGTB, KLHDC8A, NELL2, YAP1, SPRR5, KLHL20, RAB27B, RFESD, CFAP221, GJA1, ZNF92, RNASE12, AHR,
SLC1A3, PITX2, HRH4, CXCL6, ANP32B, DYRK1A, RAB14, MYF6, ZNF728, PPP1R9B, CAPRIN2, WSB1, PROX1, OOSP2, LNCOG, SPDYE14, LMOD2, LETM2, CLEC1B, VXN, SIGLECL1, PCDHGA12, SPINK7, SNX31, SELE,
CHAC2, TRIM64, SCIN, FANCD2, OR10X1, CRYBG1, SYPL2, MUC7, OR6K3, ZNF705D, SLC38A11, TCEANC2, CD1B, UGT2A1, CCNA2, AMOTL1, ZNF572, SLC10A2, ATP13A5, MAST2, KRTAP27-1, ZNF561, SLC16A1, DACT1, ELAC1,
BAG3, CPNE2, SERPINB7, SCAND1, GUF1, YIPF7, MAS1L, ALKBH3, ITFG1, ANKRD53, SMAD4, MCM10, PTX3, IGFL4, KIAA0232, MBD3L5, CFAP73, ALDH1L2, SERPINB12, ANKRD55, RPA4, OR5H14, CRB1, ADGRF5, PPP1R12B,
PRMT1, SSBP1, FIP1L1, CEP83, SYS1, ZKSCAN8, ECPAS, MYCT1, UROC1, ZNF160, CCL7, TEX11, NSG2, C1QTNF2, MFSD11, SCML4, LEUTX, HOXA11, CLEC3A, CSHL1, KGD4, LANCL3, OR5M3, RPLP1, FSHB,
CYP2B6, SNX10, STAP1, ACVR1B, ECM2, UGT2B10, GJD3, RFX4, MGMT, SLC35F3, TGM3, AOC2, MARCKS, CHIC1, OR2T8, MNT, VPS72, ASB14, THBS1, ZNF546, TEX26, CRBN, DUSP5, PYDC1, RIDA,
OR10K1, CSN1S1, SPINK1, CD300LG, PLEKHF2, ST18, PPFIA4, JAM2, TAS2R40, OR5M9, IRF1, MRAS, RPN2, CFAP161, PIAS2, DIAPH2, RIMBP2, IL18, TJAP1, TMPRSS11A, PSMD7, SULT1C3, RGL4, CASD1, MKRN3,
HLTF, GMPR2, CALHM6, SLC44A5, PRPS1L1, RNF144B, WDR76, MFAP1, UBXN4, MMD2, TECRL, NDRG1, OR2T2, CPM, MMP17, KCNIP1, HSD17B6, GRIA1, CLASP1, RIC1, ZNF839, CD86, MYLK4, SLCO1B3, OR10K2,
OR5I1, HEATR5A, GJC3, NFIA, CPA4, IFNG, CCDC185, ARID5B, TPD52, CACTIN, CEPT1, TMEM156, BCL2L2, TNFRSF11B, RORB, LONP2, ST6GALNAC5, OR51A7, PRSS16, VWA5A, RNASE11, SUDS3, OR10D3, RPF2, LMOD3,
CXCL13, BRMS1L, PIBF1, MIURF, SH3BGRL, HMGN5, OR4L1, BICC1, FGF7, SLC25A32, DCAF13, ANKRD1, NAXE, NFIB, TGFB2, MGST1, OR4N5, CALHM3, PPARGC1A, MSTN, GABRA2, BHMT2, CFAP47, GPR12, IQCB1,
PGBD1, PCDHB3, ZDHHC18, CREB3L4, ARG2, UGT2A3, TPH1, PIAS1, ZNF136, GPR82, RTCB, POLR1H, OR2T11, OR10J4, KCNAB1, MCM3, CKAP4, WDR3, BNIP1, SLX4IP, HSD3B2, TRIM68, IFI44L, DEFB116, NRAS,
BEND2, CRLS1, KRTAP9-7, PCF11, RPAP3, CDADC1, KLHL15, AGTR2, RNF141, RABGAP1L, ZNF714, MTHFD2L, CYP1B1, STAT4, SNED1, HOMEZ, TECTA, GCNT3, NXF2B, OAZ3, IFITM2, EMB, HSFY1, RAP1B, METTL21C,
H3-7, CFAP206, FIBIN, TP53I3, RBM33, OR2F2, ARHGEF7, DSG1, MYH1, TXNRD1, DMRTA1, PCDHB4, USP30, SASH1, ALG6, FAM43A, CCNB3, DCPS, OR5A2, BMP6, OR1G1, NPIPB6, PI4K2A, FBXO40, CXCL11,
LMNTD1, TUBA8, OR2M2, MALRD1, CCDC198, EVA1A, RHOT1, CABP5, LIPM, F13B, FPGT-TNNI3K, OASL, FCGR2B, TLR8, SERPINA3, OR2A1, TSEN15, RBBP8, RINL, GNB5, SLFN14, SPCS1, CD101, PITRM1, PGAM4,
RNF133, PIGF, MRPL54, VPS13A, ZFP69, BAZ1A, ABHD4, PRRG1, FABP4, ARMH2, C1QBP, SUN3, HPCAL1, CD2, KLF17, NDUFV2, GNB4, FAM47E-STBD1, CFAP36, DSPP, PTS, OR9H1, EXT2, CFTR, ACTR10,
MYH10, OTOA, REPIN1, OR5K2, CD69, OARD1, OR6C1, PSMB6, RGS4, CNGA2, GRIK5, SLC4A5, ARIH2, GNAL, FREM1, OR1N2, PNPLA1, EEF2KMT, MAGIX, CCDC60, KRTAP6-1, MIA3, ADIPOQ, SULT1B1, COL4A6,
OR52N4, SCOC, KCNJ16, TYW5, MAIP1, VRK1, DDX10, FANCM, FKBP3, H3-3A, DLK2, CCL4L2, CCL4, SMIM31, IGIP, ZDHHC2, TSHR, DEPDC4, SCYL2, TMEM117, PPIL2, CLRN1, KRTAP2-3, ZSWIM8, PLSCR2,
KRTAP19-8, PAGE2, PAGE2B, GSG1, NAALAD2, SLC45A2, BANF2, MGAT4D, SLC4A9, CDC5L, GNG11, CYP2D7, OR56B1, CCL26, PEX19, MAGEB1, OR2T12, IGFL2, MAP2K4, PTPN22, KRTAP4-6, CHAF1A, CCL23, ZNF880, CYYR1,
TMPRSS4, MCM5, OR4K2, FABP12, ATXN7L3B, POLR1E, VWA5B2, TSKU, ANKRD34C, NKAP, OR2H1, OR11A1, OR4N4, OR4N4C, OR52B6, FGFR4, TENT2, ZNF197, ABCC2, ZBTB35, KCTD6, BMAL1, SLC27A2, PBOV1, NRG1,
TAS2R16, SLC2A5, PRELID3B, OR1R1, HTR3C, DNPEP, NXF3, JADE1, SPMIP2, MGME1, PGC, RPL14, ANAPC5, CNTN6, OR8J3, AIG1, DIAPH3, FAM177A1, SF3B3, COG4, CPT1A, C1GALT1, CYLC2, KLHDC1, ACOX3,
TEX50, FAM162A, OR6B1, OR4F15, MICU3, TCF12, LRRK2, FAM170B, DEFB125, NEBL, SPATA31A6, ASB5, LIPJ, CHST4, CYP4B1, ZNF449, RGPD1, LRTM3, LRRC52, CHEK1, AHCYL1, OR5AN1, OR4A47, ADAM22, ATXN3L,
IFNA16, CRYBA1, CD40LG, OR6N2, SIKE1, FLG, SLC9A9, OR4S2, LSM6, OR52K1, AKR1C4, MOCS2, KRTAP26-1, MIPEP, RNF128, TTC1, PKIA, OR2T1, EBLN2, PLGLB1, ASCL4, COL4A5, GRID2, FAM8A1, UTP14C,
SRBD1, MOGAT2, NDNF, PIK3IP1, OR6C65, CDK1, APLP1, TBCE, PLS3, TRIM43B, TRPV5, NAB1, ITPRID2, SOX17, OR2A12, MARCO, CCDC179, RGS2, SMPDL3A, MNDA, OR5AP2, SS18L2, PYDC2, NCKAP5, PAX9,
SLC5A4, SLC14A2, IL20RB, DKK2, DEFB130B, ZNF813, NDUFA5, TGFBR3, MARS2, SEMA6D, TRIML1, HLF, DEFB110, MS4A4A, NUTM2G, PPM1B, PRSS58, NOTCH2, TEKT2, TFB2M, E2F7, CRYAB, POU2F1, LYG2, TMEM225B,
GOLGA8B, RPTOR, AKNA, NCK2, SCG2, AGXT, NOPCHAP1, DRD3, FTSJ1, KIRREL3, CCN5, CXCR2, IKZF3, CD9, HNRNPA1L2, DDX56, HOXC11, LEO1, BCAT1, MNS1, CC2D2B, NANOS1, FOXD4L4, FOXD4L1, FOXD4L3,
LIN9, LCE1F, MAPK6, DEFB132, OSTC, ATL1, SGCA, BRCA2, KRT1, CCT6A, PSPH, TPST2, COL6A5, MSANTD3-TMEFF1, SPRR3, HIKESHI, MTNR1B, TMSB15C, SLC31A1, SNX6, POC5, MON2, SMCP, RAP2C, LURAP1L,
ZMYM5, ZC2HC1B, MRPS22, DNAJB14, NCOA3, HADHB, GSTK1, KMO, LIX1, CORO7-PAM16, SLMAP, FAR1, BMERB1, LIMK2, SPACA5, GTPBP8, TMEM154, COG6, RPL21, KLRB1, RNF17, PBDC1, ECI2, RFC3, B9D1,
ARB2A, ZNF215, FKBP15, FATE1, ZNF333, ADGRE3, NCMAP, ZNF224, SPATA31E1, FHIP2A, OR2M7, PTP4A1, OR4D1, PCDHB14, GSTA5, SLC9A4, PROCR, TSG101, EPHA3, CCNDBP1, CABCOCO1, PF4V1, AADACL2, CNOT10, SELENOP,
RNASE9, CAMK1G, ISY1-RAB43, ARL6IP5, AVIL, TAFA2, SRY, IMPG1, RBM11, RNF180, PDP2, PLCXD2, APOBEC2, OR10G3, MCM8, TG, TRIM55, OTOGL, LPIN3, MOG, CD36, MPP7, ZNF845, MXRA8, CYP4V2,
MMP7, TRAK2, FAM111A, SSX4, RAB18, CLIP4, ANO2, SPATA31F3, SCUBE2, DCDC2B, SLC25A53, PLA1A, GJE1, TRDN, HELLS, RHCE, KLRF1, CCT2, OR2T27, RSPH14, TRNT1, MDFIC, IL5RA, LACTB, OR2V2,
UBA1, DEFB121, BAZ2B, GKN1, ATP10B, ZNF726, PCDHA7, MIER3, GLS2, RNF138, LYPD4, DMRTC2, OR5J2, SLC36A1, PCK1, SIRT5, OPN3, ZNF326, BPIFC, SEC61A1, CXCL8, SLC26A3, CLCA4, FOXG1, SERPINB3,
ZNF415, XIAP, ZNF93, TRIM67, SLC12A3, PP2D1, LINC02210-CRHR1, SPRY3, RAPGEF2, RXFP4, WFDC11, BFAR, PARN, CEACAM21, SPATA31C1, OR52A1, GDA, MS4A1, FUT4, PIWIL4, ZNF699, GNRH1, KRCC1, BTN3A1, CDC20B,
BPY2B, BPY2, YY1, CHRM1, ANKRD22, TPSB2, MMRN1, PDCD1LG2, MARK2, OR4D10, ST8SIA4, ZRANB2, EIF3M, OR8B8, NR3C1, OR8U3, DMKN, PGM1, PPP1R21, MRPS21, P2RX6, GAPT, OR13D1, IL11RA, BBS4,
BTNL8, LYRM9, LSM12, ORM2, NXNL2, OR51B4, ARTN, RIC8B, OR52P1, TTC39C, MPP4, SPRYD7, CDH15, OR8K1, HPS6, FHL5, RNASE6, LAIR2, SPATA13, AP3S1, PCDHB2, SLC30A5, CD300LD, RIOK2, FXYD1,
GIMAP5, RAB10, ETFRF1, DNAI7, LILRA1, LRRC49, LARS2, ZNF397, IL17B, EPGN, UGT1A9, POLR2M, RAB5B, NR1H3, LRRC74A, CNTNAP5, OCIAD1, RRP8, BCAS2, OCLN, ADCY10, BRINP3, DNAJC19, OR8B12, LRRC19,
TET1, KBTBD2, GUCY2F, TMEM128, SLC6A13, SERPINC1, FRMD4A, RBAK-RBAKDN, SLC26A7, UGT1A1, VSTM5, AKAP12, TRIM51G, SUOX, HLA-DQB2, PHF24, TCP11L2, RBMXL2, GPX6, LUZP2, FBXW10B, B3GALT2, F3, PMPCB, HYLS1,
OR2A4, COQ7, FANCC, NPEPL1, TOMM22, TNFRSF19, CCNB1, HLA-DMB, E2F3, DLK1
